Disease: arthrogryposis, renal dysfunction, and cholestasis 1
Species: Danio rerio
Database: Alliance of Genome Resources disease annotations
Description: An arthrogryposis, renal dysfunction, and cholestasis that has material basis in homozygous or compound heterozygous mutation in VPS33B on 15q26.1.
Identifier: DOID:0111353
Synonyms: ARCS1; biliary malformation with renal tubular insufficiency; cholestatic jaundice and renal tubular insufficiency; Lutz-Richner-Landolt syndrome; renal tubular insufficiency, cholestatic jaundice, and multiple congenital anomalies
Parent terms: is a ARC syndrome; is a Jaundice; is a Multiple Abnormalities
Evidence codes: IEA electronic annotation

Associated genes (1):
- vps33b (VPS33B late endosome and lysosome associated): implicated via orthology, IEA based on VPS33B (Hsa)
